Papillary dermis eosinophilic hyaline material
Homo sapiens, Human Phenotype Ontology gene annotations

Accumulation of eosinophilic hyaline material observed around the papillary dermis and the blood vessels located in it. The papillary dermis is the uppermost layer of the dermis. It intertwines with the rete ridges of the epidermis and is composed of fine and loosely arranged collagen fibers.

Identifier: HP:6000656
Parent terms: is a Abnormal dermis morphology

Genes with this phenotype in their diseases (1):
- ECM1 (extracellular matrix protein 1): lipoid proteinosis (OMIM:247100)
